Organism: Homo sapiens
Source: DisGeNET, all sources
Class: Laboratory or Test Result

Score 0.1 to 0.3 (8):
ELANE, GFI1, KRAS, NRAS, SRP54, TCIRG1, DDX41, G6PC3

Disease: Increased blood monocyte number
UMLS: C0427543
